Organism: Mus musculus (genes given as human orthologs)
Source: Harmonizome dataset MPO Gene-Phenotype Associations
Set type: phenotype
Association: gene-phenotype associations from phenotyping studies of knockout mice
Measurement: association by various assays depending on phenotype

Genes (17):
- PGR (progesterone receptor)
- FZD1 (frizzled class receptor 1)
- IGF2R (insulin like growth factor 2 receptor)
- HOXA11 (homeobox A11)
- CAV1 (caveolin 1)
- KPNA1 (karyopherin subunit alpha 1)
- CENPB (centromere protein B)
- ESR1 (estrogen receptor 1)
- NPC1 (NPC intracellular cholesterol transporter 1)
- FSHR (follicle stimulating hormone receptor)
- BMPR1B (bone morphogenetic protein receptor type 1B)
- FANCL (FA complementation group L)
- ARID5B (AT-rich interaction domain 5B)
- LHCGR (luteinizing hormone/choriogonadotropin receptor)
- TIMP1 (TIMP metallopeptidase inhibitor 1)
- WNT7A (Wnt family member 7A)
- CABLES1 (Cdk5 and Abl enzyme substrate 1)

Gene set: abnormal endometrial gland morphology
any structural anomaly of the numerous simple or branched tubular glands lined by ciliated columnar epithelium and found in the mucus membrane of the uterus which secrete mucus, lipids, glycogen, and protein; endometrial glands and their secretions (termed histotroph) are critical regulators of peri-implantation embryo survival and implantation as well as establishment of uterine receptivity (Mammalian Phenotype Ontology, MP_0009094)
Link: http://www.informatics.jax.org/searches/Phat.cgi?id=MP:0009094
